# nicotinate riboside kinase activity

Organism: Danio rerio
Source: Gene Ontology annotations
Aspect: molecular function
Evidence codes: IBA biological aspect of ancestor; IEA electronic annotation

Catalysis of the reaction: N-ribosylnicotinate + ATP = ADP + 2 H+ + nicotinate mononucleotide.

Genes annotated directly (1):
- nmrk2 (nicotinamide riboside kinase 2): enables, IEA; IBA

Identifier: GO:0061769
Synonyms: nicotinic acid riboside kinase activity; ribosylnicotinate kinase activity; ribosylnicotinic acid kinase activity
Parent terms: is a kinase activity; is a phosphotransferase activity, alcohol group as acceptor
